Hoxa9 (homeobox A9) (part 1 of 2)
Mus musculus, TFLink, small- and large-scale evidence

Targets (7179):
1110004F10Rik, 1500011B03Rik, 1700001O22Rik, 1700010I14Rik, 1700056E22Rik, 1700064H15Rik, 1810010H24Rik, 1810024B03Rik, 1810049J17Rik, 1810062G17Rik, 2010315B03Rik, 2210016L21Rik, 2310022A10Rik, 2310033P09Rik, 2310061I04Rik, 2410002F23Rik, 2610008E11Rik, 2610021A01Rik, 2610318N02Rik, 2700049A03Rik, 2810021J22Rik, 2810408A11Rik, 3110070M22Rik, 4833439L19Rik, 4930503L19Rik,
4930519G04Rik, 4930522L14Rik, 4930544D05Rik, 4930550C14Rik, 4933406P04Rik, 4933424G06Rik, 4933427D14Rik, 4933430I17Rik, 5730522E02Rik, 6030452D12Rik, 6430548M08Rik, 6430550D23Rik, 9430015G10Rik, 9430069I07Rik, 9530068E07Rik, A2ml1, A730061H03Rik, A830005F24Rik, A930002H24Rik, A930003A15Rik, A930004D18Rik, A930033H14Rik, AA474408, Aacs, Aak1,
Aamdc, Aamp, Aar2, Aars1, Aars2, Aarsd1, Aasdh, Aasdhppt, Aatf, Aatk, AB124611, Abca4, Abca7, Abca8b, Abcb1a, Abcb1b, Abcb6, Abcb7, Abcb8, Abcb9, Abcc1, Abcc10, Abcc4, Abcc5, Abcd1,
Abcd2, Abcd3, Abcd4, Abce1, Abcf1, Abcf2, Abcf3, Abhd11, Abhd14a, Abhd14b, Abhd15, Abhd16a, Abhd17a, Abhd17b, Abhd18, Abhd2, Abhd4, Abhd5, Abi1, Abi3, Abl1, Abl2, Ablim1, Abr, Abracl,
Abraxas2, Abt1, Abtb1, Acaa1a, Acaa2, Acaca, Acacb, Acad11, Acad12, Acad8, Acad9, Acads, Acadsb, Acadvl, Acap2, Acap3, Acat2, Acbd3, Acbd4, Acbd5, Acbd6, Ache, Acin1, Aco1, Aco2,
Acot1, Acot2, Acot7, Acot8, Acox1, Acox2, Acox3, Acp2, Acp6, Acsf3, Acsl1, Acsl3, Acss2, Actb, Actl6a, Actn2, Actn3, Actn4, Actr10, Actr1b, Actr2, Actr3, Actr3b, Actr6, Acy1,
Acyp1, Adam15, Adam17, Adam8, Adam9, Adamts10, Adamts17, Adamts6, Adap1, Adar, Adck5, Adcy10, Adcy7, Adcy9, Adcyap1, Add1, Add3, Adgb, Adgrd1, Adgre5, Adgrf5, Adgrg3, Adh5, Adipor2, Adnp,
Adnp2, Ado, Adpgk, Adprhl1, Adprm, Adprs, Adrb2, Adrm1, Adsl, Adss2, Aebp2, Aff1, Afg2a, Afmid, Afp, Aftph, Agbl5, Agfg2, Aggf1, Agk, Agl, Agpat1, Agpat3, Agrp, Agtpbp1,
Agtrap, Ahctf1, Ahcyl1, Ahcyl2, Ahi1, Ahsa1, AI182371, AI987944, Aicda, Aida, Aif1, Aim2, Aimp2, Aip, Airim, Ajm1, Ajuba, Ak1, Ak4, Ak5, Ak6, Akap10, Akap11, Akap13, Akap8,
Akap8l, Akip1, Akirin2, Akr1b1, Akr1b10, Akr1c12, Akr1c13, Akr1e1, Akt1, Akt1s1, Akt2, Aktip, Alas1, Alcam, Aldh16a1, Aldh18a1, Aldh1a3, Aldh2, Aldh3b1, Aldh6a1, Aldh7a1, Aldh8a1, Aldh9a1, Aldoa, Alg11,
Alg12, Alg13, Alg14, Alg2, Alg3, Alg9, Alkbh1, Alkbh3, Alkbh4, Alkbh5, Alkbh6, Alkbh7, Alkbh8, Alms1, Alox5ap, Als2, Alyref, Alyref2, Ambra1, Amer1, Amigo3, Ammecr1l, Amn1, Ampd2, Amz1,
Amz2, Anapc1, Anapc10, Anapc11, Anapc15, Anapc16, Anapc2, Anapc4, Anapc5, Anapc7, Ang, Angel2, Angpt1, Ank1, Ankhd1, Ankle1, Ankra2, Ankrd10, Ankrd12, Ankrd13a, Ankrd13c, Ankrd13d, Ankrd16, Ankrd22, Ankrd24,
Ankrd33, Ankrd35, Ankrd39, Ankrd40, Ankrd52, Ankrd54, Ankrd9, Anks1, Ankzf1, Anln, Ano10, Anp32a, Anp32e, Antkmt, Anxa1, Anxa4, Anxa5, Aoah, Aoc1, Aoc1l2, Aox1, Aox4, Ap1ar, Ap1g1, Ap1g2,
Ap1m1, Ap1s2, Ap2a1, Ap2b1, Ap2m1, Ap2s1, Ap3d1, Ap3m2, Ap3s2, Ap4b1, Ap4e1, Ap4m1, Ap5m1, Ap5s1, Ap5z1, Apaf1, Apba3, Apbb1ip, Apbb3, Apeh, Apex1, Apex2, Aph1a, Aph1c, Api5,
Apip, Aplf, Apmap, Apoa5, Apobec1, Apobec3, Apobr, Apoc2, Apol10b, Apoo, Appbp2, Appl1, Appl2, Aprt, Aptx, Aqp9, Aqr, Araf, Arap1, Arb2a, Arel1, Arf1, Arf2, Arf4, Arfgap1,
Arfgap2, Arfgap3, Arfgef1, Arfip1, Arfip2, Arfrp1, Arhgap1, Arhgap10, Arhgap11a, Arhgap15, Arhgap18, Arhgap19, Arhgap21, Arhgap22, Arhgap23, Arhgap24, Arhgap26, Arhgap27, Arhgap29, Arhgap30, Arhgap31, Arhgap35, Arhgap4, Arhgap45, Arhgap9,
Arhgdib, Arhgef1, Arhgef11, Arhgef17, Arhgef3, Arhgef40, Arhgef6, Arid1a, Arid1b, Arid2, Arid3b, Arid4a, Arid4b, Arid5a, Arih1, Arih2, Arl1, Arl10, Arl11, Arl15, Arl2, Arl2bp, Arl3, Arl5a, Arl5b,
Arl6, Arl6ip1, Arl6ip4, Arl6ip5, Arl8b, Armc1, Armc10, Armc6, Armc8, Armc9, Armcx5, Arnt, Arpc2, Arpc4, Arpc5, Arpc5l, Arpp19, Arpp21, Arrb1, Arrb2, Arrdc1, Arrdc2, Arrdc3, Arrdc4, Arsb,
Arsk, Arv1, Asah1, Asap1, Asb1, Asb11, Asb13, Asb15, Asb16, Asb2, Asb3, Asb6, Asb7, Asb8, Ascc1, Ascl4, Asf1a, Asf1b, Ash2l, Asl, Asns, Asnsd1, Asph, Asphd1, Aspm,
Aspscr1, Asrgl1, Astl, Asxl1, Asxl2, Atad1, Atad2, Atad3a, Atad5, Atat1, Atf1, Atf2, Atf4, Atf5, Atf6, Atf6b, Atf7, Atf7ip, Atg10, Atg101, Atg13, Atg14, Atg16l1, Atg16l2, Atg2a,
Atg3, Atg4a, Atg4d, Atg5, Atg7, Atg9a, Atl2, Atl3, Atm, Atoh7, Atosa, Atosb, Atox1, Atp11b, Atp13a1, Atp13a3, Atp13a4, Atp1a1, Atp1a3, Atp1b1, Atp1b2, Atp23, Atp2b1, Atp2b2, Atp2b4,
Atp2c1, Atp5f1b, Atp5f1c, Atp5f1d, Atp5f1e, Atp5mc1, Atp5mc2, Atp5mc3, Atp5me, Atp5mg, Atp5mj, Atp5pb, Atp5pf, Atp5po, Atp6ap1, Atp6ap2, Atp6v0a1, Atp6v0b, Atp6v0c, Atp6v0d1, Atp6v1a, Atp6v1c1, Atp6v1d, Atp6v1e1, Atp6v1g1,
Atp6v1g2, Atp6v1h, Atp7a, Atp7b, Atp8a1, Atp8b2, Atp8b3, Atp8b4, Atp9b, Atpaf2, Atpsckmt, Atraid, Atrnl1, Atrx, Atxn1l, Atxn2l, Atxn7l3, Atxn7l3b, AU040320, AU041133, Aunip, Aup1, Aurkaip1, Aven, Avl9,
Avpi1, Avpr1b, Axdnd1, Axin1, Azgp1, Azi2, Azin1, Azin2, B130006D01Rik, B230217C12Rik, B230307C23Rik, B2m, B3galnt2, B3galt4, B3galt5, B3gat3, B3gnt2, B3gnt5, B4galnt1, B4galt4, B4galt5, B4galt6, B4gat1, B630019K06Rik, B9d1,
B9d2, Babam1, Babam2, Bacc1, Bace1, Bad, Bag1, Bag5, Bag6, Bahcc1, Baiap2, Baiap2l2, Baiap3, Bak1, Bambi, Banf1, Bank1, Banp, Bap1, Bax, Baz1a, Baz1b, Baz2a, Baz2b, Bbc3,
Bbip1, Bbof1, Bbs10, Bbs12, Bbs4, Bbs5, Bbs9, Bbx, BC024978, BC025920, BC034090, BC035044, BC049762, BC051142, Bcap31, Bcas1, Bcas2, Bcas3, Bcat1, Bckdha, Bckdhb, Bckdk, Bcl10, Bcl2, Bcl2l1,
Bcl2l12, Bcl2l15, Bcl3, Bcl6, Bcl6b, Bcl7a, Bcl7c, Bcl9l, Bcorl1, Bdh1, Bdh2, Bdp1, Bend6, Bet1, Bet1l, Bfsp2, Bicd1, Bicd2, Bicdl1, Bin1, Bin3, Birc2, Birc3, Birc5, Birc6,
Bivm, Blcap, Blk, Blm, Blmh, Blnk, Bloc1s1, Bloc1s2, Bloc1s3, Bloc1s4, Bloc1s5, Bltp1, Blvra, Blvrb, Blzf1, Bmal1, Bmf, Bmi1, Bms1, Bmx, Bnip3, Bnip3l, Bnipl, Bod1, Bola1,
Bola2, Borcs5, Borcs6, Borcs7, Borcs8, Bpgm, Bphl, Bpifb4, Bpifc, Bpnt2, Bptf, Brca1, Brcc3, Brd10, Brd3, Brd8, Brd9, Brf1, Brf2, Bri3bp, Brip1, Brix1, Brms1l, Brox, Brpf1,
Brwd1, Brwd3, Bscl2, Bsdc1, Bst2, Btbd19, Btbd6, Btbd8, Btbd9, Btg1, Btg4, Btla, Btnl9, Btrc, Bub1, Bub1b, Bub3, Bud13, Bud31, Bysl, Bzw1, C130050O18Rik, C1d, C1galt1, C1qbp,
C1ra, C1rb, C2cd3, C2cd4b, C2cd5, C3ar1, C5ar1, C5ar2, C730034F03Rik, Ca11, Ca14, Caap1, Cables2, Cabp1, Cacna1b, Cacna1c, Cacna1s, Cacna2d2, Cacnb3, Cactin, Cacul1, Cacybp, Cage1, Calcoco1, Calcrl,
Calm1, Calm2, Calm3, Calr, Calr3, Camk1, Camk2b, Camkk2, Caml, Camsap1, Camta1, Camta2, Cand1, Cant1, Canx, Cap1, Cap2, Capn1, Capn10, Capn7, Caprin1, Capza1, Capzb, Card19, Card6,
Card9, Carf, Carhsp1, Carm1, Carnmt1, Casd1, Caskin2, Casp1, Casp2, Casp3, Casp4, Casp8, Casp8ap2, Casp9, Cast, Castor1, Catip, Catsper2, Catspere2, Cbarp, Cbfb, Cblb, Cblc, Cbr1, Cbr4,
Cbx1, Cbx5, Cby1, Ccar1, Ccar2, Ccdc107, Ccdc116, Ccdc117, Ccdc12, Ccdc124, Ccdc126, Ccdc13, Ccdc134, Ccdc137, Ccdc138, Ccdc146, Ccdc15, Ccdc159, Ccdc163, Ccdc167, Ccdc171, Ccdc174, Ccdc177, Ccdc180, Ccdc181,
Ccdc184, Ccdc186, Ccdc187, Ccdc191, Ccdc28b, Ccdc30, Ccdc32, Ccdc39, Ccdc40, Ccdc42, Ccdc47, Ccdc50, Ccdc51, Ccdc59, Ccdc6, Ccdc61, Ccdc62, Ccdc63, Ccdc71, Ccdc71l, Ccdc77, Ccdc82, Ccdc85a, Ccdc86, Ccdc88a,
Ccdc88b, Ccdc88c, Ccdc9, Ccdc97, Cchcr1, Ccin, Ccl12, Ccl24, Ccl25, Ccl3, Ccl9, Ccm2, Ccn3, Ccna2, Ccnb1, Ccnc, Ccnd2, Ccnd3, Ccnf, Ccng1, Ccng2, Ccnh, Ccnk, Ccnl1, Ccnl2,
Ccnq, Ccnt1, Ccnt2, Ccny, Ccnyl1, Ccp110, Ccpg1, Ccr1, Ccr2, Ccr5, Cct2, Cct4, Cct5, Cct6b, Cct8, Ccz1, Cd14, Cd1d1, Cd200r1, Cd200r4, Cd22, Cd244a, Cd274, Cd28, Cd2bp2,
Cd300a, Cd300ld, Cd300lf, Cd320, Cd33, Cd37, Cd3d, Cd3g, Cd40, Cd44, Cd47, Cd48, Cd5, Cd52, Cd53, Cd68, Cd69, Cd72, Cd79a, Cd82, Cd84, Cd93, Cdadc1, Cdan1, Cdc123,
Cdc14b, Cdc16, Cdc20, Cdc25a, Cdc25c, Cdc26, Cdc27, Cdc34, Cdc40, Cdc42, Cdc42bpa, Cdc42ep4, Cdc42se1, Cdc45, Cdc50a, Cdc5l, Cdc6, Cdc7, Cdca2, Cdca3, Cdca5, Cdca7, Cdca7l, Cdca8, Cdh17,
Cdh18, Cdh23, Cdin1, Cdip1, Cdipt, Cdiptos, Cdk1, Cdk11b, Cdk12, Cdk13, Cdk16, Cdk17, Cdk20, Cdk2ap1, Cdk2ap2, Cdk4, Cdk5, Cdk5rap1, Cdk5rap2, Cdk5rap3, Cdk6, Cdk7, Cdk8, Cdk9, Cdkl1,
Cdkl2, Cdkl3, Cdkl4, Cdkn1a, Cdkn1b, Cdkn2a, Cdkn2aip, Cdkn2b, Cdkn2d, Cdkn3, Cdnf, Cdpf1, Cdr2, Cds2, Cdv3, Ceacam2, Cebpd, Cebpg, Cebpz, Cebpzos, Cel, Celf2, Celsr3, Cenatac, Cenpa,
Cenpc1, Cenpe, Cenph, Cenpl, Cenpo, Cenpp, Cenps, Cenpt, Cenpu, Cenpv, Cenpw, Cenpx, Cep104, Cep152, Cep170, Cep19, Cep192, Cep20, Cep250, Cep290, Cep295, Cep295nl, Cep350, Cep44, Cep55,
Cep57l1, Cep70, Cep72, Cep76, Cep78, Cep83, Cep95, Cep97, Cept1, Cercam, Cerkl, Cers2, Cers4, Cers6, Cetn2, Cetn3, Cetn4, Cfap119, Cfap126, Cfap184, Cfap20, Cfap206, Cfap210, Cfap251, Cfap298,
Cfap36, Cfap410, Cfap45, Cfap46, Cfap52, Cfap54, Cfap57, Cfap61, Cfap69, Cfap77, Cfap97, Cfap97d1, Cfb, Cfdp1, Cfl1, Cflar, Cggbp1, Cgrrf1, Chac1, Chac2, Chaf1a, Chaf1b, Chat, Chchd2, Chchd3,
Chchd4, Chchd5, Chd1, Chd2, Chd4, Chd6, Chd7, Chd8, Chek2, Cherp, Chfr, Chid1, Chil5, Chka, Chkb, Chmp2a, Chmp4b, Chmp5, Chmp7, Chordc1, Chp1, Chpf2, Chpt1, Chrdl2, Chst11,
Chst12, Chsy1, Chtf18, Chtop, Churc1, Ciao1, Ciao2a, Ciao2b, Ciao3, Ciapin1, Ciart, Cic, Cideb, Cilk1, Cipc, Cirbp, Cirsr, Cisd3, Cish, Cit, Cited2, Ckap2l, Cks1b, Cks2, Clasp1,
Clcc1, Clcf1, Clcn2, Clcn3, Clcn5, Clcn6, Cldn10, Cldn12, Cldn15, Cldnd1, Clec10a, Clec12a, Clec16a, Clec1b, Clec2d, Clec2i, Clec3a, Clec4a2, Clec4d, Clec4e, Clec4n, Clec7a, Clhc1, Clic1, Clip1,
Clk1, Clk3, Clk4, Cln3, Cln5, Clns1a, Clp1, Clpb, Clpp, Clptm1, Clptm1l, Clpx, Clspn, Cltb, Cltc, Cluh, Clybl, Cmc1, Cmc4, Cmss1, Cmtm6, Cmtm7, Cmtr1, Cmtr2, Cnbd2,
Cnbp, Cndp2, Cnep1r1, Cnga3, Cnih1, Cnih4, Cnnm2, Cnnm4, Cnot1, Cnot10, Cnot11, Cnot3, Cnot4, Cnot6, Cnot6l, Cnot9, Cnppd1, Cnpy2, Cnpy3, Cnpy4, Cnr2, Cnst, Cntd1, Cntn4, Cntrl,
Cntrob, Coa3, Coa4, Coa5, Coa6, Coa7, Coa8, Coasy, Cobll1, Cog3, Cog4, Cog5, Cog8, Col11a2, Col15a1, Col1a1, Col4a2, Colgalt1, Commd1, Commd4, Commd6, Commd7, Comp, Comtd1, Copa,
Copb1, Copb2, Cope, Copg1, Copg2, Coprs, Cops2, Cops3, Cops4, Cops5, Cops6, Cops7a, Cops7b, Cops9, Copz1, Coq10a, Coq2, Coq3, Coq4, Coq5, Coq6, Coq7, Coq8b, Coro1a, Coro1b,
Coro1c, Coro2a, Coro2b, Coro6, Coro7, Cotl1, Cox10, Cox11, Cox14, Cox15, Cox16, Cox17, Cox18, Cox19, Cox20, Cox5b, Cox5b-ps, Cox6a1, Cox6b1, Cox6c, Cox7a1, Cox7b, Cox7c, Cox8a, Coxfa4,
Coxfa4l2, Coxfa4l3, Cpa3, Cpd, Cpe, Cpeb2, Cped1, Cplane2, Cpne7, Cpne9, Cpox, Cpsf1, Cpsf3, Cr1l, Cracdl, Cradd, Cramp1, Crat, Creb1, Creb3, Creb3l2, Crebl2, Crebrf, Crebzf, Creg1,
Creld1, Creld2, Crem, Cript, Crisp1, Crisp3, Crispld2, Crk, Crkl, Crlf2, Crlf3, Crls1, Crocc, Crot, Crtap, Crtc1, Crtc3, Cry2, Crybg2, Cryl1, Cryz, Cryzl1, Cs, Csde1, Csf1,
Csf2, Csf2rb, Csf2rb2, Csf3r, Csgalnact1, Csmd3, Csn2, Csnk1d, Csnk1g1, Csnk1g2, Csnk1g3, Csnk2a1, Csnk2b, Cspp1, Cst3, Csta3, Cstad, Cstdc2, Cstdc4, Cstdc6, Cstf2, Cstf2t, Cstf3, Ctc1, Ctcf,
Ctdnep1, Ctdp1, Ctdsp1, Cth, Ctla2a, Ctla2b, Ctnna3, Ctnnb1, Ctnnbl1, Ctnnd1, Ctr9, Ctsa, Ctsc, Ctse, Ctsg, Ctsz, Cttn, Ctu1, Cuedc1, Cul1, Cul2, Cuta, Cutc, Cux1, Cux2,
Cwc15, Cwc22, Cwc25, Cwc27, Cwf19l2, Cx3cr1, Cxcl1, Cxcl2, Cxcr3, Cxcr4, Cxcr5, Cxxc1, Cyb561a3, Cyb561d1, Cyb561d2, Cyb5a, Cyb5b, Cyb5r1, Cyb5rl, Cyba, Cybc1, Cycs, Cyfip2, Cyhr1, Cyld,
Cyp20a1, Cyp2ab1, Cyp2b23, Cyp2c55, Cyp2t4, Cyp39a1, Cyp4f13, Cyp4f18, Cyp4v3, Cyp51, Cyrib, Cyth1, Cyth2, Cyth3, Cyth4, Cytip, Czib, D130043K22Rik, D16Ertd472e, D17H6S53E, D830039M14Rik, Dab2, Dab2ip, Dact3, Dad1,
Daglb, Dand5, Dap, Dap3, Dapk3, Dapp1, Dars2, Daxx, Dazap1, Dbi, Dbil5, Dbn1, Dbnl, Dbp, Dbr1, Dbt, Dcaf1, Dcaf10, Dcaf11, Dcaf12, Dcaf13, Dcaf15, Dcaf17, Dcaf8, Dcakd,
Dcdc2a, Dclre1b, Dclre1c, Dcp1a, Dcp1b, Dcp2, Dcph1, Dcps, Dctn1, Dctn3, Dctn5, Dctn6, Dctpp1, Dcun1d1, Dcun1d2, Dcun1d3, Dcun1d4, Dcxr, Dda1, Ddb1, Ddb2, Ddc, Ddhd1, Ddias, Ddit3,
Ddost, Ddt, Ddx10, Ddx18, Ddx19a, Ddx19b, Ddx20, Ddx21, Ddx23, Ddx24, Ddx25, Ddx27, Ddx31, Ddx39a, Ddx39b, Ddx3y, Ddx41, Ddx42, Ddx46, Ddx47, Ddx49, Ddx50, Ddx51, Ddx52, Ddx54,
Ddx55, Ddx56, Ddx59, Decr1, Dedd, Dedd2, Defa30, Defb20, Dele1, Dennd10, Dennd1a, Dennd1b, Dennd1c, Dennd2d, Dennd4b, Dennd5a, Dennd6b, Denr, Depdc1a, Depdc1b, Depp1, Deptor, Derl1, Derl2, Desi1,
Desi2, Det1, Dexi, Dffa, Dffb, Dgat1, Dgat2, Dgcr6, Dgcr8, Dgki, Dgkz, Dglucy, Dguok, Dhcr7, Dhdds, Dhdh, Dhodh, Dhps, Dhrs11, Dhrs3, Dhrs7, Dhrs7b, Dhx16, Dhx29, Dhx30,
Dhx32, Dhx33, Dhx34, Dhx36, Dhx37, Dhx38, Dhx58, Dhx8, Dhx9, Diablo, Diaph1, Diaph2, Dicer1, Dido1, Dimt1, Dipk1a, Dis3l, Dlat, Dld, Dlg1, Dlgap1, Dlgap5, Dll1, Dlst, Dmac1,
Dmac2, Dmac2l, Dmap1, Dmp1, Dmpk, Dmrta2, Dmtf1, Dmwd, Dmxl2, Dnaaf19, Dnaaf5, Dnah1, Dnah17, Dnai2, Dnai7, Dnaja1, Dnaja3, Dnajb1, Dnajb11, Dnajb4, Dnajb5, Dnajb6, Dnajc10, Dnajc11, Dnajc13,
Dnajc14, Dnajc15, Dnajc16, Dnajc17, Dnajc2, Dnajc24, Dnajc27, Dnajc28, Dnajc4, Dnajc5, Dnajc5b, Dnajc7, Dnajc8, Dnajc9, Dnal4, Dnase1l1, Dnase2a, Dnhd1, Dnm2, Dnm3, Dnmbp, Dnmt1, Dnmt3l, Dnpep, Dnph1,
Dnttip1, Dnttip2, Dock10, Dock3, Dock4, Dock5, Dock7, Dohh, Dok2, Dolk, Dolpp1, Donson, Dop1b, Dot1l, Dpcd, Dpf2, Dpf3, Dph1, Dph2, Dph3, Dph5, Dpm1, Dpm2, Dpp3, Dpp7,
Dpp8, Dpp9, Dpy19l3, Dpy30, Dpysl2, Dr1, Dram2, Drc10, Drc3, Drc7, Drg1, Drg2, Drosha, Dsn1, Dstyk, Dtd1, Dtd2, Dthd1, Dtnb, Dtwd1, Dtwd2, Dtx2, Dtx3, Dtx3l, Dtymk,
Dus1l, Dus4l, Dusp10, Dusp11, Dusp12, Dusp14, Dusp16, Dusp19, Dusp2, Dusp23, Dusp3, Dusp5, Dusp6, Dusp7, Dut, Dxo, Dync1i2, Dync2li1, Dynll1, Dynlrb1, Dynlt1, Dynlt2b, Dynlt4, Dyrk1a, Dyrk1b,
Dyrk2, Dzank1, E130116L18Rik, E2f1, E2f3, E2f4, E2f5, E2f8, E4f1, Eaf1, Eaf2, Eapp, Ears2, Ebi3, Ebna1bp2, Ebpl, Ecd, Ece2, Ech1, Echdc1, Echdc3, Echs1, Eci1, Ecpas, Ecsit,
Ect2, Edc3, Edc4, Edem1, Edem2, Edem3, Edrf1, Eed, Eef1a1, Eef1akmt1, Eef1akmt4, Eef1e1, Eef1g, Eef2k, Eef2kmt, Eeig2, Eepd1, Efcab11, Efcab14, Efcab7, Efcab9, Efl1, Efna1, Efr3a, Eftud2,
Egln1, Egr1, Egr2, Ehbp1, Ehd1, Ehd4, Ehmt2, Eid2b, Eif1, Eif1ad, Eif1ax, Eif2a, Eif2ak3, Eif2ak4, Eif2b1, Eif2b2, Eif2b3, Eif2b4, Eif2b5, Eif2d, Eif2s1, Eif3b, Eif3c, Eif3d, Eif3f,
Eif3h, Eif3i, Eif3j1, Eif3k, Eif3l, Eif4a1, Eif4a2, Eif4a3, Eif4b, Eif4e, Eif4ebp2, Eif4enif1, Eif4g2, Eif4g3, Eif4h, Eif5, Eif5a, Eif5b, Eif6, Eipr1, Elac2, Elapor1, Elavl1, Elavl4, Elf2,
Elf5, Elk1, Elk3, Elk4, Ell, Ell3, Elmo1, Elmo2, Elmod3, Eloa, Elob, Eloc, Elof1, Elovl5, Elp1, Elp3, Elp4, Elp5, Elp6, Emb, Emc2, Emc3, Emc4, Emc6, Emc7,
Eme1, Eme2, Emg1, Emid1, Eml2, Eml6, Emp3, Emsy, Enah, Enc1, Endou, Endov, Engase, Enkd1, Enkur, Eno1, Enoph1, Enox2, Enpep, Ensa, Enthd1, Entpd1, Entpd7, Entpd8, Entr1,
Eny2, Eogt, Eomes, Ep400, Epas1, Epb41, Epha7, Ephx1, Epm2a, Epn1, Epo, Epop, Eprs1, Eps15l1, Erap1, Erbb3, Erc1, Ercc1, Ercc2, Ercc3, Ercc4, Ercc5, Ercc6, Ercc6l, Erg,
Erg28, Ergic1, Ergic2, Ergic3, Erh, Eri1, Eri2, Eri3, Erich1, Erlin2, Erln, Ermp1, Ero1a, Ero1b, Erp44, Esco2, Esf1, Espl1, Esr1, Esrp1, Esrra, Ess2, Esyt1, Esyt2, Esyt3,
Etaa1, Etf1, Etfa, Etfb, Etfbkmt, Etfdh, Etfrf1, Etl4, Ets1, Ets2, Etv5, Etv6, Eva1c, Evi2a, Evi2b, Evi5, Evi5l, Ewsr1, Exd1, Exoc1, Exoc2, Exoc3, Exoc4, Exoc5, Exosc1,
Exosc10, Exosc2, Exosc4, Exosc5, Ext2, Extl2, Eya2, Eya3, Ezh2, F10, F2r, F2rl1, F2rl3, F3, F5, F8, F8a, Faap100, Faap20, Fadd, Faf1, Faf2, Fahd2a, Faim, Fam107b,
Fam110a, Fam117a, Fam120a, Fam120b, Fam149b, Fam161a, Fam161b, Fam174c, Fam178b, Fam185a, Fam193a, Fam20c, Fam216a, Fam221a, Fam222b, Fam227a, Fam227b, Fam32a, Fam3a, Fam3c, Fam43a, Fam53a, Fam53b, Fam53c, Fam72a,
Fam76a, Fam78a, Fam89b, Fam8a1, Fam90a1b, Fam98a, Fam98b, Fam98c, Fancb, Fancc, Fancd2, Fance, Fancf, Fancg, Fanci, Fancl, Fank1, Farp2, Farsa, Farsb, Fas, Fastkd1, Fastkd2, Fastkd3, Faxc,
Fbf1, Fbh1, Fbl, Fbll1, Fbrsl1, Fbxl12, Fbxl13, Fbxl17, Fbxl18, Fbxl19, Fbxl20, Fbxl3, Fbxl6, Fbxl8, Fbxl9, Fbxo10, Fbxo15, Fbxo17, Fbxo2, Fbxo21, Fbxo22, Fbxo24, Fbxo25, Fbxo27, Fbxo28,
Fbxo34, Fbxo36, Fbxo38, Fbxo44, Fbxo45, Fbxo46, Fbxo47, Fbxo48, Fbxo5, Fbxo8, Fbxo9, Fbxw10, Fbxw17, Fbxw2, Fbxw4, Fbxw7, Fbxw8, Fbxw9, Fcer1g, Fcf1, Fcgr1, Fcgr4, Fcgrt, Fcho1, Fcho2,
Fchsd2, Fcrl1, Fcrl5, Fcrla, Fdft1, Fdps, Fdx2, Fdxr, Fem1a, Fem1b, Fem1c, Fen1, Ferry3, Fes, Ffar4, Fgd2, Fgd3, Fgd4, Fgd6, Fgf2, Fgf23, Fgfr1op2, Fggy, Fgl2, Fh1,
Fhip1b, Fhip2a, Fhl4, Fhod1, Fibp, Fimp1, Fis1, Fitm2, Fiz1, Fkbp1b, Fkbp2, Fkbp4, Fkbp5, Fkbp8, Fktn, Flad1, Flna, Flnb, Flot1, Flt3, Flt3l, Flvcr1, Flywch1, Fmc1, Fmo5,
Fmr1, Fn3k, Fnbp1, Fnbp4, Fndc1, Fndc11, Fndc3a, Fndc3b, Fnip1, Fnip2, Focad, Fos, Foxa1, Foxa3, Foxj3, Foxn3, Foxo3, Foxo4, Foxp1, Foxred1, Foxred2, Foxs1, Fpgs, Fpr2, Fpr3,
Fra10ac1, Frat1, Frat2, Frg1, Frmd4a, Frmd5, Frmd6, Frrs1, Frs3, Fryl, Fstl3, Fth1, Ftl1, Fto, Ftsj1, Fubp3, Fuca2, Fundc1, Fundc2, Furin, Fus, Fut7, Fut8, Fuz, Fv1,
Fxn, Fxr2, Fxyd5, Fyb1, Fyco1, Fyn, Fzd5, Fzd7, Fzr1, G2e3, G3bp1, G3bp2, G6pc3, G6pdx, Gaa, Gab3, Gabarap, Gabarapl2, Gabbr1, Gabpa, Gabpb2, Gadd45a, Gadd45g, Gadd45gip1, Gak,
Gale, Galk1, Galk2, Galns, Galnt1, Galnt11, Galnt3, Galnt7, Galnt9, Galntl5, Galr3, Galt, Gamt, Gan, Ganc, Garnl3, Gars1, Gas2, Gas2l3, Gas7, Gask1b, Gata3, Gatad2a, Gatb, Gatc,
Gatd3a, Gba1, Gba2, Gbf1, Gbp11, Gbp4, Gbp5, Gbp7, Gbp8, Gbp9, Gca, Gcat, Gcc1, Gcc2, Gcdh, Gcfc2, Gch1, Gchfr, Gck, Gcnt1, Gcnt2, Gcnt4, Gcsh, Gda, Gdf11,
Gdf9, Gdi1, Gdi2, Gemin2, Gemin4, Gemin8, Get1, Get3, Get4, Gfap, Gfi1b, Gfm1, Gfm2, Gfod1, Gfod2, Gfpt1, Gfus, Gga3, Ggcx, Ggn, Ggnbp1, Ggps1, Gh, Ghdc, Ghitm,
Gid4, Gid8, Gigyf2, Gimap1, Gimap4, Gimap5, Gimap6, Gin1, Ginm1, Gins1, Gins2, Gins4, Gipc1, Git2, Gk5, Gkn1, Gla, Glb1l, Glcci1, Glce, Gle1, Gli1, Glipr1, Glmp, Glo1,
Glra3, Glrp1, Glrx, Glrx5, Gls, Glt1d1, Glt8d1, Glt8d2, Glud1, Glul, Glyat, Gm10306, Gm10382, Gm10384, Gm10392, Gm10549, Gm10644, Gm10699, Gm10715, Gm10717, Gm10719, Gm10720, Gm10722, Gm10941, Gm1110,
Gm11168, Gm11175, Gm12258, Gm14190, Gm14548, Gm14569, Gm15557, Gm16253, Gm19684, Gm20390, Gm20403, Gm20422, Gm20431, Gm20449, Gm20479, Gm20517, Gm20661, Gm20695, Gm20715, Gm21974, Gm21992, Gm26920, Gm26965, Gm27029, Gm28041,
Gm28042, Gm28043, Gm28047, Gm28308, Gm28557, Gm28778, Gm29394, Gm29427, Gm29609, Gm2a, Gm3336, Gm3604, Gm42688, Gm43552, Gm49342, Gm5113, Gm5148, Gm5431, Gm5444, Gm5447, Gm5464, Gm5475, Gm6034, Gm7008, Gm9903,
Gm9936, Gm9949, Gmds, Gmeb1, Gmeb2, Gmfb, Gmfg, Gmip, Gmnn, Gmppb, Gmpr2, Gmps, Gna12, Gna13, Gnai3, Gnas, Gnat1, Gnat2, Gnb1, Gnb2, Gne, Gng11, Gng7, Gngt2, Gnl2,
Gnl3, Gnpat, Golga2, Golga4, Golga5, Golga7, Golgb1, Golim4, Golph3l, Gon4l, Gopc, Gorab, Gorasp2, Gosr1, Gosr2, Got1, Got2, Gpaa1, Gpalpp1, Gpank1, Gpat3, Gpat4, Gpatch1, Gpatch11, Gpatch2,
Gpatch2l, Gpatch4, Gpbp1l1, Gpcpd1, Gpd1l, Gphn, Gphr, Gpkow, Gpn2, Gpn3, Gpr107, Gpr108, Gpr12, Gpr137, Gpr137c, Gpr146, Gpr160, Gpr179, Gpr18, Gpr180, Gpr19, Gpr3, Gpr35, Gpr55, Gpr65,
Gpr84, Gprasp1, Gprasp3, Gpsm1, Gpx1, Gpx4, Gramd1b, Gramd1c, Gramd4, Grap, Grb2, Grcc10, Grhl1, Grhpr, Grin2c, Grk4, Grk6, Grn, Grpel1, Grpel2, Grwd1, Grxcr1, Gse1, Gsg1, Gsk3a,
Gsk3b, Gsn, Gspt1, Gsr, Gss, Gstcd, Gstm1, Gstm2, Gstm4, Gsto2, Gstp3, Gstt2, Gstz1, Gtf2a1, Gtf2a2, Gtf2b, Gtf2e1, Gtf2f1, Gtf2f2, Gtf2h1, Gtf2h2, Gtf2h3, Gtf2h4, Gtf2h5, Gtf3a,
Gtf3c1, Gtf3c2, Gtf3c3, Gtf3c4, Gtf3c5, Gtf3c6, Gtpbp1, Gtpbp10, Gtpbp2, Gtpbp3, Gtpbp4, Gtpbp6, Gtpbp8, Guf1, Gusb, Gxylt1, Gyg1, Gys1, Gzf1, H13, H1f2, H1f4, H2-D1, H2-DMb2, H2-Eb2,
H2-K1, H2-M3, H2-Ob, H2-Q10, H2-Q4, H2-Q7, H2-T10, H2-T22, H2-T23, H2-T24, H2ac10, H2ac11, H2ac12, H2ac13, H2ac15, H2ac18, H2ac20, H2ac21, H2ac22, H2ac23, H2ac4, H2ac6, H2ac7, H2ac8, H2ax,
H2az1, H2az2, H2bc12, H2bc14, H2bc18, H2bc21, H2bc22, H2bc3, H2bc4, H2bc7, H2bc9, H3-3a, H3c1, H3c2, H4c1, H6pd, Habp4, Hacd2, Hacd4, Hace1, Hacl2, Hadha, Hal, Hapln1, Hars1,
Hars2, Haspin, Hat1, Haus1, Haus2, Haus3, Haus5, Haus6, Haus7, Haus8, Havcr2, Hax1, Hbegf, Hbp1, Hcar2, Hcfc1r1, Hcfc2, Hcls1, Hdac1, Hdac10, Hdac11, Hdac4, Hdac5, Hdc, Hddc3,
Hdgf, Hdgfl2, Hdhd2, Hdhd3, Hdlbp, Heatr1, Heatr3, Heatr5b, Heatr6, Heg1, Helb, Helq, Hepacam2, Herc2, Herc4, Herc6, Herpud1, Herpud2, Hes1, Hes6, Hexd, Hexim1, Hexim2, Heyl, Hgf,
Hgfac, Hgh1, Hgsnat, Hhex, Hibadh, Hibch, Hif1an, Higd1a, Higd2a, Hikeshi, Hilpda, Hinfp, Hint1, Hint2, Hint3, Hip1, Hip1r, Hipk1, Hipk3, Hipk4, Hira, Hirip3, Hist1h2ap, Hivep2, Hivep3,
Hjurp, Hk2, Hk3, Hltf, Hlx, Hmbox1, Hmcn2, Hmg20b, Hmga1, Hmgb1, Hmgb2, Hmgcr, Hmgn2, Hmgn5, Hmgxb3, Hmmr, Hmox1, Hnrnpa1, Hnrnpa2b1, Hnrnpab, Hnrnpd, Hnrnpdl, Hnrnpf, Hnrnph1, Hnrnph2,
Hnrnph3, Hnrnpk, Hnrnpl, Hnrnpr, Hnrnpu, Hnrnpul1, Hnrnpul2, Homer1, Homer3, Homez, Hook2, Hook3, Hoxa1, Hoxa11, Hoxa3, Hoxb8, Hp, Hpgds, Hps1, Hps3, Hps4, Hps5, Hps6, Hras, Hrct1,
Hrob, Hs2st1, Hsbp1, Hscb, Hsd11b1, Hsd17b10, Hsd17b11, Hsd17b12, Hsd17b13, Hsd17b6, Hsd17b7, Hsd17b8, Hsdl2, Hsh2d, Hsp90aa1, Hsp90ab1, Hsp90b1, Hspa13, Hspa14, Hspa2, Hspa4, Hspa5, Hspa8, Hspa9, Hspb6,
Hspb9, Hspbp1, Hspd1, Hspe1, Hsph1, Htr2a, Htr4, Htra2, Huwe1, Hyal2, Hyal3, Hycc1, Hycc2, Hyou1, Hypk, Iars2, Iba57, Ibtk, Ica1, Ica1l, Icam1, Icam2, Ice1, Icos, Icosl,
Ide, Idh1, Idh2, Idh3a, Idh3g, Idi1, Idnk, Ier3ip1, Ier5, Iffo1, Iffo2, Ifi204, Ifi206, Ifi208, Ifi27, Ifi35, Ifi47, Ifih1, Ifit1bl1, Ifit2, Ifit3, Ifitm2, Ifnar1, Ifnar2, Ifngr2,
Ifrd1, Ifrd2, Ift122, Ift140, Ift172, Ift20, Ift27, Ift38, Ift46, Ift56, Ift57, Ift70a2, Ift70b, Ift74, Ift80, Ift88, Iftap, Igbp1, Igf1, Igfbp4, Ighmbp2, Ighv1-67, Ighv1-84, Igkc, Igkv1-99,
Igkv10-95, Igkv2-112, Igkv3-2, Igkv6-17, Igll1, Igsf6, Igsf8, Ik, Ikbip, Ikbkb, Ikbke, Ikbkg, Ikzf2, Ikzf3, Ikzf5, Il12a, Il12rb2, Il15ra, Il16, Il18r1, Il18rap, Il1b, Il1rl1, Il1rn, Il2,
Il23a, Il2ra, Il2rg, Il33, Il4, Il6ra, Ilf2, Ilf3, Ilk, Ilkap, Immp1l, Immt, Imp3, Imp4, Impa1, Impa2, Impdh1, Inafm2, Inca1, Incenp, Ing1, Ing2, Ing3, Ing4, Ing5,
Inhca, Inip, Ino80, Ino80b, Ino80c, Ino80e, Inpp1, Inpp5b, Inpp5d, Inpp5e, Inpp5f, Inpp5j, Inpp5k, Insig1, Insig2, Insr, Ints1, Ints10, Ints12, Ints13, Ints14, Ints3, Ints4, Ints5, Ints6,
Ints6l, Ints9, Invs, Ip6k2, Ipmk, Ipo11, Ipo13, Ipo5, Ipo8, Ippk, Iqgap1, Iqgap2, Irag2, Irak1bp1, Irak2, Irak3, Irak4, Irf1, Irf2, Irf2bp1, Irf2bp2, Irf2bpl, Irf3, Irf5, Irf9,
Irgm1, Irgq, Irs2, Isca1, Isca2, Iscu, Isg20, Isoc2a, Isoc2b, Ist1, Isy1, Isyna1, Itch, Itfg1, Itga2b, Itga4, Itga6, Itga8, Itgal, Itgam, Itgb1bp1, Itgb2, Itgb3, Itgb3bp, Itgb5,
Itih5, Itpa, Itpk1, Itpkc, Itpr1, Itpr2, Itpr3, Itprid1, Itprip, Itpripl1, Itsn1, Ivd, Ivl, Ivns1abp, Izumo1, Izumo4, Jagn1, Jak1, Jarid2, Jdp2, Jkamp, Jmjd1c, Jmjd6, Jmjd7, Jmjd8,
Josd2, Jrk, Jsrp1, Jtb, Junb, Kansl2, Kantr, Kat5, Kat6b, Kat7, Kat8, Katna1, Katnal1, Katnal2, Katnb1, Katnbl1, Katnip, Kbtbd2, Kbtbd3, Kbtbd6, Kbtbd7, Kbtbd8, Kcna7, Kcnab2, Kcnab3,
Kcnc3, Kcne3, Kcnh2, Kcnk13, Kcnk5, Kcnq3, Kctd11, Kctd13, Kctd17, Kctd20, Kctd3, Kctd5, Kctd7, Kctd9, Kdelr1, Kdg4, Kdm1a, Kdm1b, Kdm2b, Kdm3a, Kdm4a, Kdm4b, Kdm4d, Kdm5a, Kdm5b,
Kdm5c, Kdm8, Kdsr, Keap1, Kel, Khdc3, Khdc4, Khdrbs1, Khsrp, Kiaa0895, Kidins220, Kif11, Kif13a, Kif14, Kif15, Kif18a, Kif1a, Kif1b, Kif1c, Kif20a, Kif23, Kif2a, Kif2c, Kif3b, Kif5b,
Kif5c, Kifap3, Kifbp, Kifc1, Kifc2, Kifc3, Kin, Klc1, Klc2, Klc4, Klf10, Klf11, Klf13, Klf2, Klf3, Klf7, Klf9, Klhdc10, Klhdc2, Klhdc3, Klhdc4, Klhdc8b, Klhl12, Klhl14, Klhl18,
Klhl20, Klhl23, Klhl24, Klhl25, Klhl28, Klhl33, Klhl35, Klhl6, Klk4, Klra2, Klrc1, Kmo, Kmt2a, Kmt2b, Kmt2d, Kmt2e, Kmt5a, Kmt5b, Kmt5c, Knl1, Kntc1, Kpna1, Kpna2, Kpna3, Kpna4,
Kptn, Kri1, Krr1, Krt18, Krtap31-3, Ksr1, Kti12, Ktn1, Kxd1, Ky, L2hgdh, L3hypdh, L3mbtl2, Lacc1, Lamb1, Lamb3, Lamp1, Lamtor1, Lamtor2, Lamtor3, Lamtor4, Lamtor5, Lancl1, Lap3, Laptm4a,
Large2, Larp1b, Larp4, Larp7, Lars1, Lars2, Las1l, Lasp1, Lat, Lat2, Lats1, Lats2, Lax1, Lbh, Lbp, Lbr, Lce6a, Lck, Lclat1, Lcmt1, Lcmt2, Lcn2, Lcn6, Lcor, Lcorl,
Lcp1, Ldah, Ldha, Ldlr, Lef1, Lekr1, Lemd2, Leng8, Leprot, Letm1, Letmd1, Lgals1, Lgals3bp, Lgals8, Lgals9, Lhfpl2, Lhpp, Lhx1, Lhx2, Lhx6, Lias, Lig1, Lig3, Lig4, Lilra6,
Lilrb4a, Lilrb4b, Lime1, Limk1, Limk2, Lims1, Lin37, Lin52, Lin54, Lin9, Lins1, Lipa, Lipg, Liph, Lipi, Litaf, Lix1, Llgl1, Llgl2, Lman2, Lman2l, Lmbr1, Lmbr1l, Lmbrd1, Lmbrd2,
Lmf1, Lmna, Lmnb1, Lmnb2, Lmo2, Lmo4, Lmtk2, Lnx2, Lonp1, Lonp2, Lpar1, Lpar5, Lpar6, Lpcat3, Lpcat4, Lpin1, Lpin3, Lpp, Lratd2, Lrba, Lrch4, Lrg1, Lrif1, Lrig2, Lrmda,
Lrp12, Lrp4, Lrp8, Lrpap1, Lrrc14, Lrrc24, Lrrc27, Lrrc28, Lrrc36, Lrrc40, Lrrc41, Lrrc45, Lrrc46, Lrrc47, Lrrc49, Lrrc51, Lrrc56, Lrrc57, Lrrc59, Lrrc61, Lrrc63, Lrrc71, Lrrc75a, Lrrc78, Lrrc8a,
Lrrcc1, Lrrfip1, Lrrfip2, Lrrk1, Lrsam1, Lrwd1, Lsm10, Lsm11, Lsm12, Lsm2, Lsm4, Lsm5, Lsm6, Lsm8, Lsp1, Lsr, Lss, Lst1, Lta4h, Ltb, Ltbp2, Ltn1, LTO1, Ltv1, Luc7l,
Luc7l2, Ly6e, Ly6g, Ly6g5b, Ly6g6d, Ly9, Ly96, Lyar, Lyl1, Lypla2, Lyrm1, Lyrm2, Lyrm7, Lyset, Lysmd1, Lyst, Lyz2, Lyzl6, Lzic, Lztfl1, Lzts2, Lzts3, M1ap, M6pr, Macf1,
Macir, Maco1, Macrod1, Mad1l1, Mad2l1, Madd, Maea, Maf1, Mafa, Maff, Mafg, Mafk, Magoh, Magohb, Mak16, Malsu1, Malt1, Mamdc4, Maml1, Man1b1, Man1c1, Man2b2, Man2c1, Manea, Map1lc3a,
Map2k1, Map2k4, Map2k5, Map2k6, Map2k7, Map3k10, Map3k11, Map3k14, Map3k2, Map3k3, Map3k4, Map3k5, Map3k6, Map3k8, Map3k9, Map4, Map4k1, Map4k2, Map6, Map7d1, Map9, Mapda, Mapk14, Mapk1ip1l, Mapk6,
Mapk8ip3, Mapk9, Mapkap1, Mapkbp1, Mapre1, Mapre2, Marchf1, Marchf2, Marchf8, Marcks, Marf1, Mark2, Mars1, Maskbp3, Mastl, Mat2b, Matcap1, Matn3, Mau2, Mavs, Max, Mbd3, Mbd4, Mbd5, Mbd6,
Mbip, Mblac1, Mblac2, Mbnl1, Mbnl2, Mboat7, Mbtd1, Mbtps1, Mc1r, Mccc1, Mcee, Mcf2l, Mcl1, Mcm10, Mcm2, Mcm3, Mcm3ap, Mcm4, Mcm7, Mcm8, Mcoln1, Mcph1, Mcrs1, Mctp1, Mcts1,
Mcur1, Mdc1, Mdh1, Mdh1b, Mdm4, Mdn1, Mdp1, Me2, Mea1, Meaf6, Meak7, Mecp2, Mecr, Med1, Med13, Med14, Med16, Med17, Med18, Med19, Med20, Med21, Med24, Med25, Med26,
Med27, Med28, Med29, Med30, Med31, Med4, Med6, Med7, Med8, Mef2a, Mef2c, Mef2d, Megf11, Megf8, Meis1, Meis2, Meis3, Men1, Mepce, Mesd, Metap1d, Metap2, Metrnl, Mettl13, Mettl15,
Mettl17, Mettl21a, Mettl23, Mettl25, Mettl26, Mettl28, Mettl3, Mettl4, Mettl5, Mettl6, Mettl8, Mettl9, Mex3b, Mex3c, Mfap1a, Mfap1b, Mfge8, Mfn1, Mfn2, Mfng, Mfsd11, Mfsd12, Mgam, Mgarp, Mgat1,
Mgat2, Mgat4a, Mgat4b, Mgat5, Mgme1, Mgst1, Mgst2, Mia2, Mia3, Mib1, Mib2, Micall2, Micos10, Micos13, Micu1, Micu2, Micu3, Mid1, Mid1ip1, Mideas, Midn, Mief1, Mien1, Mier2, Mif,
Miga1, Miga2, Miip, Milr1, Mindy1, Mindy2, Mindy3, Minpp1, Mios, Mipol1, Mis12, Mis18bp1, Misfa, Mitd1, Mkks, Mkln1, Mknk1, Mknk2, Mkrn1, Mks1, Mlec, Mllt10, Mllt11, Mmaa, Mmab,
Mmachc, Mmadhc, Mmd, Mmgt1, Mmgt2, Mmp17, Mmp19, Mmp27, Mmp28, Mmp8, Mmp9, Mms19, Mms22l, Mmut, Mndal, Mns1, Mnt, Moap1, Mob1a, Mob1b, Mob3a, Mob3c, Mob4, Mocos, Mocs1,
Mocs3, Mogat1, Mogs, Mon1a, Mon1b, Mon2, Morc2a, Morc3, Morn1, Morn2, Morn5, Mospd2, Mospd3, Mpc1, Mpdu1, Mphosph10, Mphosph6, Mphosph8, Mphosph9, Mplkip, Mpnd, Mpp4, Mpp7, Mppe1, Mpst,
Mpv17l2, Mpzl3, Mr1, Mras, Mrgbp, Mrgpra6, Mrgpra9, Mrgpre, Mrgprx2, Mri1, Mrm2, Mrnip, Mroh1, Mroh4, Mroh7, Mrpl10, Mrpl11, Mrpl12, Mrpl15, Mrpl16, Mrpl17, Mrpl18, Mrpl19, Mrpl2, Mrpl20,
Mrpl21, Mrpl22, Mrpl23, Mrpl24, Mrpl27, Mrpl28, Mrpl3, Mrpl30, Mrpl33, Mrpl34, Mrpl37, Mrpl38, Mrpl4, Mrpl40, Mrpl41, Mrpl42, Mrpl43, Mrpl44, Mrpl45, Mrpl46, Mrpl48, Mrpl50, Mrpl51, Mrpl52, Mrpl53
